Organism: Homo sapiens
Source: Harmonizome dataset PFOCR Pathway Figure Associations 2023
Set type: pathway

Genes (9):
- CDC42 (cell division cycle 42)
- DOK4 (docking protein 4)
- GDNF (glial cell derived neurotrophic factor)
- GFRA1 (GDNF family receptor alpha 1)
- RAC1 (Rac family small GTPase 1)
- RAP1GAP (RAP1 GTPase activating protein)
- RET (ret proto-oncogene)
- TIAM1 (TIAM Rac1 associated GEF 1)
- VAV2 (vav guanine nucleotide exchange factor 2)

Gene set: PMC3193436__F1
Model describing the proposed role of Rap1GAP in the control of GDNF-induced Ret signaling (Pathway Figure Optical Character Recognition, )
Study: PMC3193436
Link: https://pfocr.wikipathways.org/figures/PMC3193436__F1.html
